GO term: positive regulation of unsaturated fatty acid biosynthetic process
Species: Sus scrofa
Database: Gene Ontology annotations
Description: Any process that activates or increases the frequency, rate or extent of unsaturated fatty acid biosynthetic process.
Identifier: GO:2001280
Synonyms: positive regulation of unsaturated fatty acid anabolism; positive regulation of unsaturated fatty acid biosynthesis; positive regulation of unsaturated fatty acid formation; positive regulation of unsaturated fatty acid synthesis
Parent terms: is a positive regulation of fatty acid biosynthetic process; is a regulation of unsaturated fatty acid biosynthetic process
Regulates: positively regulates unsaturated fatty acid biosynthetic process
Child terms with annotated genes: positive regulation of prostaglandin biosynthetic process (5)
Aspect: biological process
Evidence codes: IEA electronic annotation

Genes annotated directly (2):
- ABCD2 (ATP binding cassette subfamily D member 2): involved in, IEA
- ABCD1 (ATP binding cassette subfamily D member 1): involved in, IEA

Further genes annotated to more specific terms (5):
- CD74 (CD74 molecule)
- PLA2G3 (phospholipase A2 group III)
- PLAA (phospholipase A2 activating protein)
- PPARG (peroxisome proliferator activated receptor gamma)
- PTGS2 (prostaglandin-endoperoxide synthase 2)
